severe congenital neutropenia 7
Mus musculus, Alliance of Genome Resources disease annotations

A severe congenital neutropenia characterized by onset of recurrent infections in infancy or early childhood, peripheral neutropenia but normal granulocyte maturation in the bone marrow that has material basis in homozygous or compound heterozygous mutation in the CSF3R gene on chromosome 1p34.3.

Identifier: DOID:0112129
Synonyms: autosomal recessive severe congenital neutropenia 7; autosomal recessive severe congenital neutropenia due to CSF3R deficiency; SCN7
Parent terms: is a severe congenital neutropenia; is a autosomal recessive disease
Evidence codes: IEA electronic annotation

Associated genes (1):
- Csf3r (colony stimulating factor 3 receptor): implicated via orthology, IEA based on CSF3R (Hsa)
